Organism: Homo sapiens
Source: ChEA3 tissue library, fibroblast
Content: genes co-expressed with the factor in samples of this tissue

Co-expressed genes (300):
IYD, ABHD1, SPATA6L, YWHAQP5, PRRG4, IKZF3, OPRD1, RP11-307A17.2, DCDC1, PRLHR, ANKLE1, STMND1, PRR27, VSIG1, PTCHD1, CTCFL, TLR10, CR1, AGBL4, CCDC30, CFAP97D1, ASB18, REXO1L1P, CYP46A1, SERPINA10,
LPO, MEFV, C2orf81, LDHAL6CP, FAM227A, EYS, NOS1, ZDHHC8BP, PDE6A, ZC3H12D, CFAP107, CHRNA7, SCART1, CLEC7A, POU2AF1, TCF23, COL28A1, NLRP12, KLF2P4, ARHGAP15, C4BPB, CCDC122, NFAM1, ASPA, SIDT1,
UNC13C, CDC20B, RP1-274L7.4, ZNF169, RP11-536C10.3, CCDC27, GADL1, ATP10B, SLFN12L, UGT2A1, CCDC88B, SPN, NOS2P3, LINC02898, ATP1A4, AC110926.4, TERB1, PYHIN1, PCDHA4, RP11-74M13.4, FAM221A, ANKRD36BP2, FCRL2, HTN1, CA5A,
CATSPERG, ZNF843, NTRK3, RP5-1000K24.2, ZNF793, HMGB1P39, CCR4, HRH4, KIR3DX1, USP49, GGT6, PPP5D1P, AC016712.1, PTPN7, HTRA4, GYG2P1, LY9, CA6, FAM47E, SRCIN1, RP11-153M7.3, TMEM78, GALR1, EFCAB3, PIGR,
ZNF785, RAD51C, LDB3, RASSF6, DNAAF1, SLC14A2, CPAMD8, SLC13A5, LRRD1, DGKB, TCAF2, HPSE, KCNJ5, SCML4, TNFRSF9, KLRD1, STRC, MORN3, TNFSF14, ABCA13, CEACAM22P, RDH16, BEND2, CDKAL1, SDR42E1,
NWD1, BORCS8, SLC44A3-AS1, DISP2, ADGRE2, PRR19, RNF125, AC156455.2, SPATA21, MYLK3, ERCC4, PSPN, CIROZ, GP2, TTC7B, FAM186A, CFAP221, C2orf92, RNFT2, AC063976.7, SCN11A, RP11-484L7.2, FCAR, NCMAP, ZNF506,
TAS2R4, RP11-382D8.5, NPFFR1, SH2D3A, FAM153B, RP11-551L14.4, CATSPERB, CIMIP5, CD84, AC008072.1, AKR1B15, TRIM73, CYP1A2, LINC03042, AC105339.1, PCDHB9, OR4A14P, ACSM2A, IAPP, RP1L1, RPS6KL1, CYP2B7P, MZB1, XKR9, RP11-346I3.2,
EFCAB6, ZNF670-ZNF695, ZNF716, TIAL1, ZBTB8A, UGT1A1, XKR5, KIF6, C12orf76, TLCD3B, MDS2, SLITRK5, FRRS1L, LINC02210, CCL22, SACK1F, WBP2NL, KCNG4, HSP90AB7P, CYTH4, CFAP69, RP11-566K19.12, WNT9B, AMD1P4, CMB9-22P13.1,
RP11-231P20.2, ADGRF1, MYO1F, FCRL5, RP11-749H20.3, ZBTB8B, LRG1, EPPIN, CXCR2, MCF2L2, TSLIG3C, ZNF100, MAB21L3, RPS6KA5, RP11-617J18.1, KRT42P, FAM153A, TMEM105, TMC2, PTPN3, ZNF70, ARL11, HCAR1, MRPS17P1, ZNF527,
VAV1, ESR2, CCDC38, AL513523.1, AL513523.2, WDR93, CTC-281F24.3, PLEKHD1, ABHD18, MRLN, OR5H1, OR6C2, CFAP92, PDE6B, RP11-339B9.1, PINLYP, NIBAN3, ZDHHC15, ZNF471, ZNF674, CTB-134H23.3, SYT14, ADGRG2, CYP4F3, RP11-402K9.1,
EPB41L4A, AGXT, CARD14, FBXW12, TNR, HINFP, SLC25A34, LHFPL5, ZNF26, OCLN, RPGRIP1, SIGLEC8, NLRP8, RASGRP4, CFAP91, PKD1L2, GLIPR1L2, UNC80, MYO15A, AP002962.1, SLC26A8, CD163, PCDHGA8, RP11-362F19.2, ZKSCAN3,
IFITM2, SFTPB, DNAH7, PGM5P2, SH2D6, ECM1P1, AL354828.1, TRIM58, NOTCH4, KCNB1, ACOXL, MAPT, TRPM8, ZNF382, CTD-2554C21.2, TRPM6, TRAPPC3L, KLK11, STK33, MSANTD1, RP11-586D19.1, FCN1, WNT3, TBC1D27P, CHST5

Transcription factor: ONECUT3 (one cut homeobox 3)
